Disease: nephrotic syndrome type 12
Species: Xenopus laevis
Database: Alliance of Genome Resources disease annotations
Description: A familial nephrotic syndrome characterized by early childhood onset of steroid-resistant progressive renal failure with focal segmental glomerulosclerosis that has material basis in homozygous or compound heterozygous mutation in the NUP93 gene on chromosome 16q13.
Identifier: DOID:0080387
Synonyms: NPHS12; NUP93-RELATED CONDITION; NUP93-RELATED DISORDERS
Parent terms: is a autosomal recessive disease; is a familial nephrotic syndrome
Evidence codes: IEA electronic annotation

Associated genes (1):
- nup93.L (nucleoporin 93kDa L homeolog): implicated via orthology, IEA based on NUP93 (Hsa)
